GO term: medium-chain fatty acid transport
Species: Gallus gallus
Database: Gene Ontology annotations
Description: The directed movement of a medium-chain fatty acid into, out of or within a cell, or between cells, by means of some agent such as a transporter or pore. A medium-chain fatty acid has an aliphatic tail containing 6 to 12 carbons.
Identifier: GO:0001579
Parent terms: is a fatty acid transport
Aspect: biological process
Evidence codes: IBA biological aspect of ancestor

Genes annotated directly (1):
- SLC27A1 (solute carrier family 27 member 1): involved in, IBA
